# regulation of p38MAPK cascade

Organism: Nakaseomyces glabratus CBS 138
Source: Gene Ontology annotations
Aspect: biological process
Evidence codes: IEA electronic annotation

Any process that modulates the frequency, rate or extent of p38MAPK cascade.

Genes annotated directly (1):
- CAGL0C05423g: acts upstream of or within, IEA

Further genes annotated to more specific terms (7):
TDH3, CAGL0C04499g, CAGL0K07117g, CAGL0J03256g, CAGL0A04301g, ASC1, CAGL0I05038g

Identifier: GO:1900744
Synonyms: regulation of p38 cascade; regulation of p38 MAPK cascade
Parent terms: is a regulation of MAPK cascade
Regulates: regulates p38MAPK cascade
Child terms with annotated genes: positive regulation of p38MAPK cascade (1); negative regulation of p38MAPK cascade (7)
